Organism: Mus musculus
Source: Gene Ontology annotations
Aspect: biological process
Evidence codes: IEA electronic annotation

Genes annotated directly (3):
- Alad (aminolevulinate, delta-, dehydratase): involved in, IEA
- Cldn1 (claudin 1): involved in, IEA
- Ucp2 (uncoupling protein 2 (mitochondrial, proton carrier)): involved in, IEA

GO term: cellular response to lead ion
Any process that results in a change in state or activity of a cell (in terms of movement, secretion, enzyme production, gene expression, etc.) as a result of a lead ion stimulus.
Identifier: GO:0071284
Parent terms: is a response to lead ion; is a cellular response to metal ion
